GO term: polymeric immunoglobulin receptor activity
Species: Mus musculus
Database: Gene Ontology annotations
Description: Combining with a J-chain-containing polymeric immunoglobulin of the IgA or IgM isotypes via the Fc region, and transmitting the signal from one side of the membrane to the other to initiate a change in cell activity.
Identifier: GO:0001792
Parent terms: is a immunoglobulin receptor activity
Aspect: molecular function
Evidence codes: IEA electronic annotation; ISO sequence orthology

Genes annotated directly (1):
- Pigr (polymeric immunoglobulin receptor): enables, IEA; ISO
